Relations of Homo sapiens PCOLCE-AS1 in curated interaction databases, through Pathway Commons

PCOLCE-AS1 interacts with DDX39A (BioGRID) [PMID 32393512].